Organism: Escherichia coli K-12
Source: Gene Ontology annotations
Aspect: molecular function
Evidence codes: IEA electronic annotation

Genes annotated directly (1):
- waaU (putative ADP-heptose:LPS heptosyltransferase 4): enables, IEA

GO term: lipid A-core heptosyltransferase activity
Catalysis of the reaction: galactosyl-glucosyl3-heptosyl3-KDO2-lipid A-bisphosphate + ADP-L-glycero-beta-D-manno-heptose = lipid A-core + ADP + H+.
Identifier: GO:0071968
Parent terms: is a lipopolysaccharide heptosyltransferase activity
